# Anterior subcapsular cataract

Organism: Homo sapiens
Source: DisGeNET, all sources
Class: Disease or Syndrome

Score 0.1 to 0.3 (2):
- OPA3 (outer mitochondrial membrane lipid metabolism regulator OPA3)
- CHMP4B (charged multivesicular body protein 4B)

Score below 0.1, mostly text-mined (8):
TGFB1 ACTB CNP CCN2 TNC MMP9 PAX6 PRDX6

UMLS: C1112768
